GO term: dystrophin-associated glycoprotein complex
Species: Canis lupus familiaris
Database: Gene Ontology annotations
Description: A multiprotein complex that forms a strong mechanical link between the cytoskeleton and extracellular matrix; typical of, but not confined to, muscle cells. The complex is composed of transmembrane, cytoplasmic, and extracellular proteins, including dystrophin, sarcoglycans, dystroglycan, dystrobrevins, syntrophins, sarcospan, caveolin-3, and NO synthase.
Identifier: GO:0016010
Synonyms: DGC; dystrophin glycoprotein complex
Parent terms: is a glycoprotein complex; is a plasma membrane protein complex
Child terms with annotated genes: dystroglycan complex (7); syntrophin complex (2)
Aspect: cellular component
Evidence codes: IBA biological aspect of ancestor; IEA electronic annotation

Genes annotated directly (3):
- DMD (dystrophin): part of, IEA; IBA
- DRP2 (dystrophin related protein 2): part of, IBA
- UTRN (utrophin): part of, IBA

Genes annotated directly: part of, IEA (8):
- SSPN (sarcospan)
- SGCB (sarcoglycan beta)
- SNTG1 (syntrophin gamma 1)
- CAV3 (caveolin 3)
- DAG1 (dystroglycan 1)
- SGCE (sarcoglycan epsilon)
- SGCD (sarcoglycan delta)
- PGM5 (phosphoglucomutase 5)

Genes annotated directly: part of, IBA; IEA (4):
SNTA1, SNTB1, SNTB2, SNTG2

Further genes annotated to more specific terms (3):
SGCA, SGCG, SGCZ
